16115903-TableS1
Homo sapiens, Harmonizome dataset GeneSigDB Published Gene Signatures

Study: PMID:16115903
Link: http://genesigdb.org/genesigdb/signaturedetail.jsp?signatureId=16115903-TableS1
Set type: PubMedID
Association: gene-PubMedID associations by PubMedID of publication reporting gene signature
Measurement: association by data aggregation

Genes (288):
RHOB PBX1 KRT8 DNALI1 RETREG1 SYT1 XBP1 HPGD SLC19A2 UCHL1 TUBB6 SH3BP4 PRNP TPBG LDHB MAGED4 SMCO4 MAPT GSTP1 TESMIN ERLIN2 CA12 CSAD LPIN1 NPY1R
MPZL2 UQCRQ VIM SEMA3C MAGED2 KRT81 CXCL11 CLGN CPD GSTM3 KCTD3 CEACAM6 IFT140 BBOX1 AR MCCC2 BMERB1 SH3GLB2 CYB5R1 PGAP3 BHLHE40 IGFBP4 AKR7A3 SERHL2 HSPB1
IGFBP3 ALCAM TFF1 SCCPDH ESR1 NFIB DACH1 GALNT10 EVL INAVA FBP1 STC2 LASP1 CALD1 MLPH TSC22D3 KRT6B S100P PLS3 CDC20 KIF16B COX6C MATN3 KCNK15 KAT6B
MX2 NRTN GABBR1 ERBB3 SYBU NQO1 ELF5 NME3 SERPINA5 BLVRA BCAM AQP3 KRT18 METRN SEC14L2 PSMD3 NUDT4 TMBIM6 GPM6B EGFR SLC2A10 TM4SF1 CPB1 HCG9 REEP1
DCXR EZR ANP32E KRT7 GABRP CRNKL1 UBE2E3 MACIR CST3 LMO4 ERBB2 FGFR3 IFI16 GABRE ROPN1B GFRA1 TBC1D9 PROM1 CALML5 IGF1R AKR1C2 ASS1 TSPAN1 MREG ASAH1
GSE1 EEF1A2 FAM171A1 PLIN2 PLA2G4A MED24 RARRES1 ABAT CRYAB IRS1 SEMA3F C4B ACADSB MID1 SLC6A14 GRB7 SLC44A4 PLAGL1 FABP5P11 FLNB GALNT7 TSPAN13 GALNT6 CHMP2A CANT1
MUC1 ERBB4 LRIG1 JPT2 PFKP MFGE8 ITPR1 GATA3 CEACAM5 AGR2 BTF3 TMEM158 KRT16 FZD7 CDKN2A ART3 SLC16A1 NAT1 CAMK2N1 CIRBP ELOVL5 SFRP1 GREB1 ID4 ADCY9
CYP2B6 SLC39A6 PTP4A2 FXYD3 CX3CL1 NPDC1 PANK3 ADCY1 SOX10 TCEAL1 SLC16A6 TRIM2 MSN PLEKHF2 SIAH2 SLC1A4 FUT8 UGDH CCL2 CRIP2 GPRC5A WWP1 FSCN1 UBE2I KRT18P50
MYB FOXA1 MMP7 GBP1 IL6ST JUP CSRP2 VGLL1 PDZK1 GLS BCL2 TCAP VTCN1 HEBP1 FBXL5 WWTR1 EN1 ADIRF ST3GAL6 DBNDD2 ALDH6A1 CYB5A PHGDH SOX11 DNAJC12
LYN LAD1 HOXB2 GASK1B CELSR1 REEP5 FAT1 SPATA20 CYB561 SATB1 C1S VAV3 ADM CHI3L2 NRIP1 FXYD6 PSMB3 CDH3 MOAP1 MRPS30 TOB1 ADH1C CYP39A1 APBB2 PTX3
CELSR2 PHB1 BTG3 ELOVL2 UGCG DDIT4 GDF15 MED13L KRT5 TTC39A CERS6 CPNE3 CXCL10 TFF3 SCUBE2 GLUL SREBF1 ANO1 KRT23 H2AC6 CADPS2 CTNNA1 SPDEF DCPH1 ENPP1
ELAPOR1 SCNN1A TTYH1 PELI1 TOX3 ECI2 H2BC5 ANXA9 SERPINB5 APOD MYC MELK SERPINE2
